Gene list: AMIODARONE HYDROCHLORIDE
Species: Homo sapiens
Database: Harmonizome dataset DGIdb Drug Targets 2026
Link: https://dgidb.org/results?searchType=drug&searchTerms=AMIODARONE HYDROCHLORIDE
Set type: drug
Association: protein-drug associations by data aggregation and curation
Measurement: association by data aggregation

Genes (23):
- SMPD1 (sphingomyelin phosphodiesterase 1)
- SQLE (squalene epoxidase)
- NOS1AP (nitric oxide synthase 1 adaptor protein)
- SFTPA1 (surfactant protein A1)
- KCNA7 (potassium voltage-gated channel subfamily A member 7)
- KCNE2 (potassium voltage-gated channel subfamily E regulatory subunit 2)
- KCNE1 (potassium voltage-gated channel subfamily E regulatory subunit 1)
- TG (thyroglobulin)
- CALCA (calcitonin related polypeptide alpha)
- HLA-DRB1 (major histocompatibility complex, class II, DR beta 1)
- ADRB1 (adrenoceptor beta 1)
- ADRA1A (adrenoceptor alpha 1A)
- KCNH2 (potassium voltage-gated channel subfamily H member 2)
- CHRM5 (cholinergic receptor muscarinic 5)
- GMNN (geminin DNA replication inhibitor)
- AR (androgen receptor)
- MTOR (mechanistic target of rapamycin kinase)
- CBX1 (chromobox 1)
- CYP2C9 (cytochrome P450 family 2 subfamily C member 9)
- CYP3A4 (cytochrome P450 family 3 subfamily A member 4)
- CYP2C19 (cytochrome P450 family 2 subfamily C member 19)
- CYP1A2 (cytochrome P450 family 1 subfamily A member 2)
- CYP2D6 (cytochrome P450 family 2 subfamily D member 6 (gene/pseudogene))
